# resistance to chemicals: decreased (diethyl ether)

Organism: Saccharomyces cerevisiae S288C
Source: Saccharomyces Genome Database phenotype annotations

Genes whose perturbation gives this phenotype (54):
- ADY2 (Ady2p): null, classical genetics, spores are sensitive to ether treatment PMID:15590821
- ADY3 (Ady3p): null, classical genetics, spores are sensitive to ether treatment PMID:15590821
- AMA1 (Ama1p): null, classical genetics, spores are sensitive to ether treatment PMID:15590821
- ATG18 (phosphoinositide binding protein ATG18): null, classical genetics, spores are sensitive to ether treatment PMID:15590821
- ATG9 (autophagy protein ATG9): null, classical genetics, spores are sensitive to ether treatment PMID:15590821
- BIG1 (Big1p): null, classical genetics PMID:28732129
- CHS3 (chitin synthase CHS3): null, classical genetics, mutant asci more sensitive than wt to ether vapor from ether-soaked filter paper PMID:23966878
- CSM1 (Csm1p): null, classical genetics, spores are sensitive to ether treatment PMID:15590821
- CSM3 (Csm3p): null, classical genetics, spores are sensitive to ether treatment PMID:15590821
- CTF19 (Ctf19p): null, classical genetics, spores are sensitive to ether treatment PMID:15590821
- DIT1 (Dit1p): unspecified, classical genetics, mutant asci are 100-fold more sensitive than wildtype after an 8-minute exposure PMID:2249774; null, classical genetics, mutant asci more sensitive than wt to ether vapor from ether-soaked filter paper PMID:23966878
- DIT2 (putative cytochrome P450): unspecified, classical genetics, mutant asci are 100-fold more sensitive than wildtype after an 8-minute exposure PMID:2249774
- FAR10 (Far10p): null, classical genetics, spores are sensitive to ether treatment PMID:15590821
- FKS3 (putative 1,3-beta-D-glucan synthase): null, classical genetics, mutant asci are 500-fold more sensitive than wildtype after an 9-minute exposure PMID:17158736
- GAT3 (Gat3p): null, classical genetics, mutant asci more sensitive than wt to ether vapor from ether-soaked filter paper PMID:23966878
- GIP1 (protein phosphatase regulator GIP1): null, classical genetics, spores are sensitive to ether treatment PMID:15590821
- GIS1 (histone demethylase GIS1): null, classical genetics, spores are sensitive to ether treatment PMID:15590821
- GSC2 (1,3-beta-glucan synthase GSC2): null, classical genetics, mutant asci are 200-fold more sensitive than wildtype after an 9-minute exposure PMID:17158736
- IRC18 (Irc18p): null, classical genetics, mutant asci more sensitive than wt to ether vapor from ether-soaked filter paper PMID:23966878
- KRE1 (Kre1p): null, classical genetics PMID:28732129
- KRE9 (Kre9p): null, classical genetics PMID:28732129
- LOH1 (Loh1p): null, classical genetics, mutant asci more sensitive than wt to ether vapor from ether-soaked filter paper PMID:23966878
- MEI5 (Mei5p): null, classical genetics, spores are sensitive to ether treatment PMID:15590821
- MND1 (Mnd1p): null, classical genetics, spores are sensitive to ether treatment PMID:15590821
- MND2 (Mnd2p): null, classical genetics, spores are sensitive to ether treatment PMID:15590821
- MPC54 (Mpc54p): null, classical genetics, spores are sensitive to ether treatment PMID:15590821
- MUM3 (Mum3p): null, classical genetics, spores are sensitive to ether treatment PMID:15590821
- NPP1 (nucleotide diphosphatase/phosphodiesterase NPP1): null, classical genetics, mutant asci more sensitive than wt to ether vapor from ether-soaked filter paper PMID:23966878
- OSW1 (Osw1p): null, classical genetics, spores are sensitive to ether treatment PMID:15590821
- OSW2 (Osw2p): null, classical genetics, spores are sensitive to ether treatment PMID:15590821
- PBP2 (telomere maintenance protein PBP2): null, classical genetics, spores are sensitive to ether treatment PMID:15590821
- PFS1 (Pfs1p): null, classical genetics, spores are sensitive to ether treatment PMID:15590821
- QDR1 (multidrug transporter): null, classical genetics, mutant asci more sensitive than wt to ether vapor from ether-soaked filter paper PMID:23966878
- QDR3 (Qdr3p): null, classical genetics, mutant asci more sensitive than wt to ether vapor from ether-soaked filter paper PMID:23966878
- RFM1 (Rfm1p): null, classical genetics, spores are sensitive to ether treatment PMID:15590821
- RIM4 (Rim4p): null, classical genetics, spores are sensitive to ether treatment PMID:15590821
- RRG1 (Rrg1p): null, classical genetics, spores are sensitive to ether treatment PMID:15590821
- RRT8 (Rrt8p): null, classical genetics, mutant asci more sensitive than wt to ether vapor from ether-soaked filter paper PMID:23966878
- SMA1 (Sma1p): null, classical genetics, spores are sensitive to ether treatment PMID:15590821
- SMA2 (Sma2p): null, classical genetics, spores are sensitive to ether treatment PMID:15590821
- SMK1 (mitogen-activated protein kinase SMK1): conditional, classical genetics, elevated temperature (34°C), spores are more sensitive to ether treatment at elevated temperature but less so than in the null mu PMID:9135146; null, classical genetics, spores are more sensitive to ether treatment; plating efficiency is reduced by at least 6 orders of  PMID:7958885
- SPO21 (Spo21p): null, classical genetics, spores are sensitive to ether treatment PMID:15590821
- SPO22 (Spo22p): null, classical genetics, spores are sensitive to ether treatment PMID:15590821
- SPO71 (Spo71p): null, classical genetics, spores are sensitive to ether treatment PMID:15590821
- SPO73 (Spo73p): null, classical genetics, spores are sensitive to ether treatment PMID:15590821
- SPO74 (Spo74p): null, classical genetics, spores are sensitive to ether treatment PMID:15590821
- SPO75 (Spo75p): null, classical genetics, spores are sensitive to ether treatment PMID:15590821
- SPO77 (Spo77p): null, classical genetics, spores are sensitive to ether treatment PMID:15590821
- SPS22 (Sps22p): null, classical genetics, spores are sensitive to ether treatment PMID:15590821
- SSP1 (Ssp1p): null, classical genetics, spores are sensitive to ether treatment PMID:15590821
- SSP2 (Ssp2p): null, classical genetics, spores are sensitive to ether treatment PMID:15590821
- SWM1 (Swm1p): null, classical genetics, spores are sensitive to ether treatment PMID:15590821
- YPL077C (uncharacterized protein): null, classical genetics, spores are sensitive to ether treatment PMID:15590821
- YSP2 (Ysp2p): null, classical genetics, spores are sensitive to ether treatment PMID:15590821

Parent terms: is a resistance to chemicals: decreased
